tooth and nail syndrome
Xenopus tropicalis, Alliance of Genome Resources disease annotations

A syndrome that affects the teeth, nails, hair, and/or skin. It is characterized by absence (hypodontia) and/or malformation of certain primary (deciduous) and secondary (permanent) teeth occurring in association with improper development of the nails, particularly the toenails.

Identifier: DOID:6678
Synonyms: dysplasia of nails with hypodontia; ECTD3; ECTODERMAL DYSPLASIA 3, TOOTH/NAIL TYPE; ECTODERMAL DYSPLASIA 3, WITKOP TYPE; hypoplastic enamel-onycholysis-hypohidrosis syndrome; nail dysplasia with hypodontia
Parent terms: is a anodontia; is a syndrome; is a Malformed Nails
Evidence codes: IEA electronic annotation

Associated genes (1):
- msx1 (msh homeobox 1): implicated via orthology, IEA based on MSX1 (Hsa)
